Organism: Candida dubliniensis CD36
Source: Gene Ontology annotations
Aspect: biological process
Evidence codes: IEA electronic annotation

Genes annotated directly (1):
- FLC2 (flavin adenine dinucleotide transporter): acts upstream of or within, IEA

GO term: intracellular water homeostasis
A homeostatic process involved in the maintenance of a steady state level of water within a cell.
Identifier: GO:0009992
Synonyms: cellular water homeostasis
Parent terms: is a cell volume homeostasis; is a intracellular chemical homeostasis
